Organism: Rattus norvegicus
Source: Rat Genome Database disease ontology annotations
Evidence codes: ISO sequence orthology

Genes annotated directly (1):
- Gpkow (G patch domain and KOW motifs): ISO from ClinVar PMID:25741868

Disease: X-linked Microhydranencephaly
Identifier: DOID:9000284
Synonyms: Holoprosencephaly-hypokinesia-congenital contractures syndrome; Holoprosencephaly with Fetal Akinesia/Hypokinesia Sequence; MHACX
Parent terms: is a arthrogryposis multiplex congenita; is a holoprosencephaly; is a Fetal Growth Retardation
